Handedness
Homo sapiens, DisGeNET, all sources

UMLS: C0023114
Class: Organism Attribute

Score 0.1 to 0.3 (9):
PCSK6, WNT3, SCN11A, RSPH14, ARL17A, HCG27, LRRC37A2, ARL17B, LINC00381
